ciliary inversin compartment
Rattus norvegicus, Gene Ontology annotations

Proximal part of the ciliary shaft to which the inversin protein (also called Inv) specifically localizes. The inversin compartment appears to have a different protein composition than the rest of the cilium, although there is no structure that separates it form the distal part of the cilium.

Identifier: GO:0097543
Synonyms: cilial inversin compartment; cilium inversin compartment; flagellar inversin compartment; flagellum inversin compartment; Inv compartment of the cilium
Parent terms: is a cellular anatomical structure; part of cilium
Aspect: cellular component
Evidence codes: IBA biological aspect of ancestor; IEA electronic annotation; ISO sequence orthology

Genes annotated directly (4):
- Nphp3 (nephrocystin 3): is active in, IBA | located in, IEA; ISO
- Nek8 (NIMA-related kinase 8): located in, IEA; ISO
- Anks6 (ankyrin repeat and sterile alpha motif domain containing 6): located in, ISO
- Invs (inversin): located in, ISO
